GOBP_CIRCADIAN_SLEEP_WAKE_CYCLE_REM_SLEEP
Mus musculus, MSigDB 2026.2.Mm, GO biological process

circadian sleep/wake cycle, REM sleep

Exact source: GO:0042747

Members (10):
Ptger2 Gabrb3 Uts2 Ghrl Chrnb2 Pmch Cartpt Ptger4 Grin2b Uts2r
